Organism: Mus musculus
Source: miEAA, miRTarBase mature

microRNAs (1):
- mmu-miR-9-5p

microRNA set: Rfx7
